Gene list: Ductal cells in Pancreas
Species: Homo sapiens
Database: Enrichr library Descartes Cell Types and Tissue 2021
Set type: marker genes of a cell type
Resource: https://descartes.brotmanbaty.org/bbi/human-gene-expression-during-development/

Genes (120):
GREP1, LINC00379, RNA5SP301, WNK2, HABP2, PPARGC1A, SLC22A8, CALB1, GFAP, A4GNT, F2RL1, CLDN10, NEURL3, TMEM139, PLPP2, POU5F1, PKHD1, SLC34A2, FUT6, GMNN, ATP13A4, CCDC198, HKDC1, SYT8, TMPRSS3,
FGFR2, CAPS, ADORA1, ATP1B1, ACSM3, ATP12A, LYPD6B, OGDHL, BAAT, RHOV, MUC20, VTCN1, HNF1B, PNLDC1, EHF, NCMAP, FGFR3, PAQR5, KCNJ15, PRSS22, MTND3P10, SLC5A9, KRT4, ANO3, SHANK2,
SLC17A4, UGT2A3, KLHDC7A, KCNJ16, DEFB1, CLCNKB, DEGS2, LAD1, CLDN9, VEPH1, SPEF1, ANXA4, VGLL1, SELENOV, DCDC2, TTYH1, OLFM4, RNU6-287P, UGT2B15, ADAMTS16, SFRP5, PTPRU, HOGA1, CLDN8, RHPN1-AS1,
Y RNA, PPP1R1B, SCTR, ANXA13, UPK1A, MCCD1, ANXA9, CFAP221, NRTN, CALHM3, SALL4, AGR3, CDX2, LEFTY1, C6, FAM245A, IFFO2, SLC3A1, TMEM72, FAM86FP, RN7SL537P, IMMP2L, FUT3, ELF3, CA4,
PART1, TRPV6, SCNN1A, UPK1B, RTL4, S100A14, LAMA1, CFTR, FOLR1, SDC1, GADL1, FOXA1, MMP7, NECTIN4, SOWAHB, PLD1, ATP1A1, TMEM229A, SLC4A4, NUAK2
